CDK14 IDG kinase ARCHS4 coexpression
Homo sapiens, Enrichr library ARCHS4 IDG Coexp

Set type: genes whose expression correlates most with the named gene across public RNA-seq samples
Resource: http://amp.pharm.mssm.edu/archs4

Genes (299):
VSNL1, NRXN2, KBTBD11, SECISBP2L, ATP1A3, MAPK8IP1, AKAP11, CAMK2A, CORO2B, ATP2B2, TRIM9, CA11, OPCML, SCN1A, STXBP5L, SLC4A10, SNPH, MAP2, SYNGR1, JPH4, PRKAR1B, ENC1, PIP4K2B, ATP2B3, GDI1,
PSD, DNM1, ATP9A, PACSIN1, TRIM2, KCNJ9, SCAMP5, PRKCE, APBA1, LGI3, SYN2, ARNT2, SNCB, CALM3, SNN, RGS7BP, TAFA5, NAP1L2, TMEM59L, RP3-403A15.5, RAB6C, RTN4, SPOCK1, MYRIP, ARHGEF25,
PHF24, GABRD, TMEM178B, SPTBN4, APP, NPTX1, DIRAS2, SHC3, KCNA1, DLGAP1, SCD5, YWHAG, ENO2, SCN2B, CLIP2, KCNC2, VXN, TTLL7, SLC24A2, TPPP, MAPK8IP2, PDZD4, ABR, AGAP2, FAM163B,
EPS15, WDCP, CTNND2, SYN1, CADM3, PPP2R2C, APBB1, BRSK1, KNDC1, KCNS1, HPCA, GABRG2, VAMP2, KIF5C, KIAA0513, CHRM1, PRRT2, CREG2, DKK3, RAP2A, TUBB4A, CLIP3, GSK3B, DNAJC6, STX1B,
KCNS2, MYO5A, EPB41L1, NCAM1, CEND1, SYT1, RCAN2, LYNX1, MAP1A, SLC17A7, YWHAH, HPCAL4, GRIA2, FEZ1, RAPGEF4, SCN8A, PRKCB, RUNDC3A, SEPTIN3, GAS7, HSPA12A, RAB6B, MICU3, CADPS2, SEPTIN5,
KIF1B, CDK5R1, TMEM178A, SV2A, SLC1A2, B4GAT1, ADGRB2, DNM3, GPRC5B, FAIM2, SCHIP1, QKI, SLC22A17, APLP1, ADCY1, TMOD2, GNB1, PCDHGC5, SULT4A1, RP5-1187M17.10, ATRNL1, CHN1, CLSTN3, PREPL, DGKI,
IQSEC3, CLSTN1, SPARCL1, ATP1B2, SMIM43, GNAO1, DRP2, GRM5, ANK2, KCNH1, AGAP1, GABBR1, ASPNAT, JPH3, CHL1, PHYHIP, KCNQ2, NRN1, KCTD16, CTNNA2, BSN, CPLX2, SLC6A17, DCLK2, GPR158,
IDS, RIMS3, RAPGEF5, GABRA1, FAM168A, KIF3C, BMPR2, LONRF2, SCRN1, NSG2, ATP1B1, ARHGEF9, ABI2, SYT16, ADAM11, PNMA2, TMEM151B, ARPP19, NDFIP1, PAFAH1B1, NEFL, PSD3, UNC13A, SCN2A, CNTN1,
CNTNAP1, RBFOX1, SLC6A7, RTN3, SLC12A5, GABRA4, KCNJ4, KCNA2, NRGN, STXBP1, SLC8A1, FRRS1L, NDRG4, NAPB, NTRK2, TBC1D9, CAMSAP2, RP11-1348G14.6, FRMPD4, KCND2, PPP3CB, INPP5F, DCTN1, NCDN, SLC8A2,
TTBK1, SV2B, RPH3A, C14orf132, CAMKK2, FUT9, LMTK3, ZNF365, C11orf87, RAB3A, NPTXR, GABBR2, PTPRD, GRIN1, FAM131B, NCS1, KIAA1549L, SYNJ1, THRA, RHOBTB2, KIF5A, DYNLL2, DLG2, ASTN1, WASF3,
ADAM22, DCLK1, DLG4, SYT11, CNKSR2, SNAP91, MTURN, PPFIA4, CPLX1, CLCN4, MAPRE3, CDK5R2, SH3GL2, ARHGAP21, CAMK2N1, GALNT17, AJAP1, NYAP1, SYP, KCNT1, SPTAN1, CABP1, CCK, RASGRF1, CALM1,
PEX5L, NGEF, DNER, PCDH10, B3GAT1, SYNPR, FAM219A, CADM2, PJA2, DOCK3, DIRAS1, CTIF, OLFM1, RUSC2, SORT1, KIF1A, MAPT, AK5, CLVS2, GRIN2A, HTR5A, GABRG1, PPP3R1, NMNAT2
